Organism: Homo sapiens
Source: MSigDB 2026.2.Hs, Human Phenotype Ontology

Members (37):
- RNH1 (ribonuclease/angiogenin inhibitor 1)
- NEDD4L (NEDD4 like E3 ubiquitin protein ligase)
- LINS1 (lines homolog 1)
- CRELD1 (CRELD disulfide isomerase 1)
- MPZ (myelin protein zero)
- DOT1L (DOT1 like histone lysine methyltransferase)
- SLC31A1 (solute carrier family 31 member 1)
- MICOS13 (mitochondrial contact site and cristae organizing system subunit 13)
- LAMB2 (laminin subunit beta 2)
- DLAT (dihydrolipoamide S-acetyltransferase)
- NSRP1 (nuclear speckle splicing regulatory protein 1)
- NAA20 (N-alpha-acetyltransferase 20, NatB catalytic subunit)
- RNU2-2 (RNA, U2 small nuclear 2)
- EN1 (engrailed homeobox 1)
- SPTBN1 (spectrin beta, non-erythrocytic 1)
- MOCS3 (molybdenum cofactor synthesis 3)
- TIMM50 (translocase of inner mitochondrial membrane 50)
- FARSB (phenylalanyl-tRNA synthetase subunit beta)
- MMAB (metabolism of cobalamin associated B)
- SUCLG1 (succinate-CoA ligase GDP/ADP-forming subunit alpha)
- UBA1 (ubiquitin like modifier activating enzyme 1)
- SLC25A12 (solute carrier family 25 member 12)
- CAMK2B (calcium/calmodulin dependent protein kinase II beta)
- ITPR1 (inositol 1,4,5-trisphosphate receptor type 1)
- NONO (non-POU domain containing octamer binding)
- CDK5 (cyclin dependent kinase 5)
- LYRM4 (LYR motif containing 4)
- DHX30 (DExH-box helicase 30)
- MECP2 (methyl-CpG binding protein 2)
- RFC4 (replication factor C subunit 4)
- COX10 (cytochrome c oxidase assembly factor heme A:farnesyltransferase COX10)
- MYL1 (myosin light chain 1)
- GEMIN4 (gem nuclear organelle associated protein 4)
- SERPINH1 (serpin family H member 1)
- UGGT1 (UDP-glucose glycoprotein glucosyltransferase 1)
- UGP2 (UDP-glucose pyrophosphorylase 2)
- IFT140 (intraflagellar transport 140)

Gene set: HP_PERSISTENT_HEAD_LAG
Persistent head lag. The Premie-Neuro and the Dubowitz Neurological Examination score head lag in the same manner. Scoring for both is as follows: 0 = head drops and stays back, 1 = tries to lift head but drops it back, 2 = able to lift head slightly, 3 = lifts head in line with body, and 4 = head in front of body. This term applies if head lag persists beyond an expected age at a level of 0 or 1. Persistent head lag beyond age 4 mo has been linked to poor outcomes. [PMID:26709421]
Exact source: HP:0032988
